Relations of Homo sapiens GRIN2C in curated interaction databases, through Pathway Commons

GRIN2C interacts with ADAMTSL4 (IntAct) [PMID 32814053]; ARL6IP4 (IntAct) [PMID 32814053]; ASIC4 (IntAct) [PMID 32814053]; ATP12A (BioGRID) [PMID 33961781]; BCHE (BioGRID) [PMID 33961781]; BLZF1 (IntAct) [PMID 32814053]; BRMS1L (IntAct) [PMID 32814053]; BRPF3 (IntAct) [PMID 32814053]; BRWD1 (IntAct) [PMID 32814053]; C3orf36 (IntAct) [PMID 32814053]; C8orf48 (IntAct) [PMID 32814053]; CCDC158 (IntAct) [PMID 32814053]; CDK2 (IntAct) [PMID 32814053]; CDS2 (IntAct) [PMID 32814053]; CHMP7 (IntAct) [PMID 32814053]; CIAO2B (IntAct) [PMID 32814053]; COL2A1 (IntAct) [PMID 32814053]; DBNL (IntAct) [PMID 32814053]; DDX19B (BioGRID) [PMID 33961781]; DEF8 (IntAct) [PMID 32814053]; DLG1 (IntAct) [PMID 29144123, 30126976]; DLG3 (IntAct/BioGRID/HPRD) [PMID 11937501, 29144123, 30126976]; DLG4 (IntAct/BioGRID/HPRD) [PMID 11937501]; DLGAP1 (HPRD) [PMID 9694864]; DPPA2 (IntAct) [PMID 32814053].
GRIN2C interacts with DPYS (IntAct) [PMID 32814053]; DPYSL5 (IntAct) [PMID 32814053]; DUSP10 (IntAct) [PMID 32814053]; E2F8 (IntAct) [PMID 32814053]; EEF1DP3 (IntAct) [PMID 32814053]; ELL2 (IntAct) [PMID 32814053]; ERBIN (BioGRID) [PMID 11278603, 15123239]; FAM163A (IntAct) [PMID 32814053]; FOSL1 (IntAct) [PMID 32814053]; GABPB1 (IntAct) [PMID 32814053]; GLYR1 (IntAct) [PMID 32814053]; GRIN1 (BioGRID) [PMID 18233995]; HAUS1 (IntAct) [PMID 32814053]; HAUS8 (IntAct) [PMID 32814053]; HECTD3 (IntAct) [PMID 32814053]; HSPA5 (BioGRID) [PMID 33961781]; HSPD1 (IntAct) [PMID 32814053]; ICA1L (IntAct) [PMID 32814053]; IL16 (HPRD) [PMID 10479680]; IL37 (IntAct) [PMID 32814053]; KHDC4 (IntAct) [PMID 32814053]; KYAT1 (IntAct) [PMID 32814053]; LAMTOR5 (IntAct) [PMID 32814053]; LASP1 (IntAct) [PMID 32814053]; LHX5 (IntAct) [PMID 32814053].
GRIN2C interacts with LHX8 (IntAct) [PMID 32814053]; LINC00518 (IntAct) [PMID 32814053]; LONRF2 (IntAct) [PMID 32814053]; LOXL4 (IntAct) [PMID 32814053]; LURAP1 (IntAct) [PMID 32814053]; MANBA (BioGRID) [PMID 33961781]; MLST8 (IntAct) [PMID 32814053]; MRM1 (IntAct) [PMID 32814053]; MSANTD3 (IntAct) [PMID 32814053]; MYOZ2 (IntAct) [PMID 32814053]; NBL1 (IntAct) [PMID 32814053]; NPAS2 (IntAct) [PMID 32814053]; OAF (BioGRID) [PMID 33961781]; ODF2 (IntAct) [PMID 32814053]; OIP5 (IntAct) [PMID 32814053]; OTUD7B (IntAct) [PMID 32814053]; PANX2 (IntAct) [PMID 32814053]; PARP11 (IntAct) [PMID 32814053]; PATJ (HPRD) [PMID 9647694]; PER1 (IntAct) [PMID 32814053]; PLEKHG7 (IntAct) [PMID 32814053]; PLEKHS1 (IntAct) [PMID 32814053]; POLR2E (IntAct) [PMID 32814053]; PPARA (IntAct) [PMID 32814053]; PPP1R12B (IntAct) [PMID 32814053].
GRIN2C interacts with PPP1R21 (IntAct) [PMID 32814053]; PRKAB2 (IntAct) [PMID 32814053]; PSMC6 (IntAct) [PMID 32814053]; PSME1 (IntAct) [PMID 32814053]; PTMA (IntAct) [PMID 32814053]; PTPRK (BioGRID) [PMID 33961781]; RAB2B (IntAct) [PMID 32814053]; RGR (IntAct) [PMID 32814053]; RHEB (IntAct) [PMID 32814053]; RNF138 (IntAct) [PMID 32814053]; RNF208 (IntAct) [PMID 32814053]; RPS4X (IntAct) [PMID 32814053]; SEMA4G (IntAct) [PMID 32814053]; SHOX2 (IntAct) [PMID 32814053]; SNW1 (IntAct) [PMID 32814053]; SPATS1 (IntAct) [PMID 32814053]; SPRYD7 (IntAct) [PMID 32814053]; STIM1 (IntAct) [PMID 32814053]; TCAP (IntAct) [PMID 32814053]; TEN1 (IntAct) [PMID 32814053]; TERF1 (IntAct) [PMID 32814053]; TEX12 (IntAct) [PMID 32814053]; TEX35 (IntAct) [PMID 32814053]; THAP3 (IntAct) [PMID 32814053]; TIMM17B (IntAct) [PMID 32814053].
GRIN2C interacts with TMEM61 (IntAct) [PMID 32814053]; TMTC1 (IntAct) [PMID 32814053]; TRIM23 (IntAct) [PMID 32814053]; TRIM35 (IntAct) [PMID 32814053]; TSEN2 (BioGRID) [PMID 33961781]; TTC23L (IntAct) [PMID 32814053]; TUBA4A (BioGRID) [PMID 33961781]; UBE2A (IntAct) [PMID 32814053]; UBE2V1 (IntAct) [PMID 32814053]; VPS54 (IntAct) [PMID 32814053]; WBP1L (IntAct) [PMID 32814053]; ZBTB14 (IntAct) [PMID 32814053]; ZC2HC1C (IntAct) [PMID 32814053]; ZCCHC17 (IntAct) [PMID 32814053]; ZNF333 (IntAct) [PMID 32814053]; ZNF829 (IntAct) [PMID 32814053].
GRIN2C is in a complex with GRIN1 (IntAct) [PMID 14681455, 18184566, 19793963, 22246434, 24386575, 24462099 and 2 more].